Organism: Danio rerio
Source: Alliance of Genome Resources disease annotations
Evidence codes: IEA electronic annotation

Associated genes (8):
- acta1a (actin alpha 1, skeletal muscle a): implicated via orthology, IEA based on ACT1 (Sce)
- acta1b (actin alpha 1, skeletal muscle b): implicated via orthology, IEA based on ACT1 (Sce)
- acta2 (actin alpha 2, smooth muscle): implicated via orthology, IEA based on ACT1 (Sce)
- actb1 (actin, beta 1): implicated via orthology, IEA based on ACT1 (Sce), ACTG1 (Hsa)
- actb2 (actin, beta 2): implicated via orthology, IEA based on ACT1 (Sce), ACTG1 (Hsa)
- actc1b (actin alpha cardiac muscle 1b): implicated via orthology, IEA based on ACT1 (Sce)
- actc2 (actin, alpha, cardiac muscle 2): implicated via orthology, IEA based on ACT1 (Sce)
- acte1 (actin, epsilon 1): implicated via orthology, IEA based on ACT1 (Sce)

Disease: autosomal dominant nonsyndromic deafness 20
An autosomal dominant nonsyndromic deafness that is characterized by postlingual onset with high frequency progressive hearing loss and has material basis in mutation in the ACTG1 gene on chromosome 17q25.
Identifier: DOID:0110550
Synonyms: autosomal dominant deafness 20; AUTOSOMAL DOMINANT NONSYNDROMIC HEARING LOSS 20; Deafness, autosomal dominant 20/26; DFNA20; DFNA26
Parent terms: is a autosomal dominant nonsyndromic deafness
